microRNA: hsa-miR-769-5p
Species: Homo sapiens
Database: ENCORI (starBase), predicted sites supported by Argonaute CLIP-seq

Targets (1008):
SLC7A1, RBSN, ZNF445, XPOT, SH3PXD2B, TFRC, FBXO33, WDR37, ZNF500, AC048338.1, INSM1, CBX2, JRK, GRAMD2B, AGRN, CHD6, PXN, VPS33A, PTCH1, SLC41A1, CMC2, UBLCP1, LHFPL2, MYORG, VPS39,
FNDC3B, RARA, SPRED2, CRKL, RFFL, AGO1, HCCS, FAM117B, EIF4E2, MAPK8, PAICS, ELK1, MAFK, ZYG11B, SHC1, IGF2BP3, SHANK3, PRRG1, LDLR, SSH2, VPS37C, ATG16L1, ID3, MEGF9, TSPAN5,
TRAF2, POFUT1, RAB6B, BLTP3A, ZNF805, VXN, AGO3, ANKS6, ABRAXAS2, NECAP1, CHST15, PDPK1, FADS1, PROX1, NEXMIF, MIGA1, PDGFA, PPP2R5C, SET, RBM33, MIDEAS, MAFG, CCND2, CTXN1, GPM6B,
GXYLT1, GRIN1, FKBP5, RPL13, ZBTB7A, THRA, PFAS, SOX12, PIGW, SCD, ATN1, PRKAA1, TMEM109, H4C3, TBC1D9, ZNF629, KLHL21, GTF3C4, TMED3, KDR, LRRC14, VASH1, SMG7, FAM234A, QSOX1,
BTBD9, RHPN1, CAPNS1, NSMF, OAZ2, USP7, TNS1, B4GALT1, PACSIN1, GTF3C1, KCTD12, MAP4, ADCY3, SCARB2, CASZ1, NFIX, FECH, DPF1, FBLN1, DOLPP1, ERGIC2, IAH1, TMX3, MAGT1, KIAA0232,
SMCR8, MYCT1, ING5, TP53I11, FGD4, HPCA, MTERF4, ZBTB6, GABARAP, TNFRSF10D, RNMT, SLC60A2, ZSCAN25, PDS5B, IFNAR1, MFSD12, ZDHHC7, GET4, CHMP1B, PTPN1, PTCD3, GPR107, UVRAG, UBE2D4, BACH2,
LRSAM1, WASF3, EXOC8, ACTN4, STK4, PIK3IP1, NPLOC4, SF1, TRIM33, MCM10, FTO, SIKE1, CCNG1, MSN, TMEM129, TFAP4, CTSA, MXRA7, TRAPPC3, RUNX1, FBXW7, ZMAT3, ZNF37A, EMSY, CCNDBP1,
GRK3, OTULIN, CEMIP, PVR, NCBP2, BMP2K, CXADR, DCBLD2, NSD1, ZNF561, CBFB, EIF3A, PRKAG2, ENTREP3, ENGASE, TBC1D20, HIC1, SLC44A2, NAT10, HACE1, KMT2A, KDELR2, LRATD1, YIPF4, CCL22,
EPB41L4A, ZBTB34, SLC35D4, VAT1, SERTAD4, ARIH2, GRPEL2, MGAT4A, COL5A1, LPAR3, UBXN2B, GATAD2B, STK38, SLC35B4, ARHGAP33, CBX6, PCGF3, CCNL1, CD59, MTCH1, CREB3L2, ESS2, SOCS3, ZNF280B, HMGCR,
MESD, FGF2, INCENP, FKBP8, SIK2, TMEM98, FBXL2, HDLBP, APOB, DBNDD1, SLC48A1, CPSF7, ELOA, EIF1AD, NUP160, ZC3H7B, SLC46A1, DNAJC15, EIF4EBP2, SLC26A2, GUCD1, CYBC1, KRAS, CLN8, NAPG,
STK35, SPCS3, ZNF264, TEF, CARD8, DUSP3, KREMEN2, TCAIM, ELOVL2, ATL3, ATP6V1B2, RGMB, KLF2, POGK, CHMP2B, TNPO2, RHNO1, PPP1R14B, ICAM1, TMPO, ZNF532, DCTN4, MOSPD1, SSR1, ZNF697,
VPS51, SURF4, AC048338.2, SAMD4B, TMEM259, NCLN, MPP7, ARHGDIA, VAMP3, CYB561, JAK1, STX17, MED9, PHLDA3, SPRED3, RAPH1, VIL1, GNS, VPS4B, SEPTIN11, MPC1, MSI1, NOTCH2, ATM, HIF1AN,
PAK2, STRN4, MEF2D, GHDC, TMED8, RIMOC1, EIF4B, ARNT2, RABGAP1, DDX21, KAT2A, CNTNAP2, CLCC1, KIAA1671, ADA2, MASP1, AP3M2, KSR2, PTDSS1, YWHAG, LARGE2, TMEM50A, SETD7, HDGF, NIPBL,
TMEM97, MIDN, UBQLN4, FBXL18, KPNB1, NT5DC2, SMC1A, FSTL4, LIX1L, DIP2B, AC005154.5, SUMF2, BLOC1S6, NDUFA10, VAMP2, RHOU, PRPSAP1, TRIOBP, NUP210, CCAR2, LAPTM5, KIF11, PDPR, UBAP2, ANTXR1,
NTRK2, KLF10, SLC7A5, IKBKB, FOXRED2, ILF3, CHD2, VKORC1, MLEC, DENR, CYRIA, VGLL3, GPI, SERPINA3, TNFRSF10B, USP36, FST, STIMATE, PHF8, ELK3, LRP12, SRSF2, IGF2, TMEM18, AC008695.1,
EHD1, PCBD2, JAGN1, OTUB1, SMCHD1, AP3M1, CHIC1, TMBIM1, DDX11, TMEM59, CHMP3, TGFBR3, GNG4, TAB1, GRPEL1, HYCC2, CALY, FAM219A, SYN1, TMEM170A, ARHGAP26, PNKD, PPIA, TSPAN13, GATA6,
SGPL1, PRTG, PHLPP2, SRSF1, SLC17A5, LASP1, CLIP4, ARVCF, MARCHF6, ATP6V1C1, ITGA10, CLEC17A, MDM4, MAP2K2, NHLRC2, MRPS35, PMAIP1, PLCB3, TMEM151B, SLC6A9, PARP14, FAM78A, PITHD1, GFPT1, ZNF587,
ZNF91, PTBP1, SOCS1, TOR1AIP2, IGFBP5, FSTL3, SUDS3, HEG1, TGOLN2, TOLLIP, CEP44, FAM47E-STBD1, ENAH, KIF20A, SPART, NUP50, ZNF862, TUBB2B, EIF4A1, MRPL42, RBM48, CS, AC132217.2, ZNF12, SH2D3C,
GOLGA3, XRCC5, LIFR, IMPDH1, RHOT1, SASH1, CST3, S1PR3, SDE2, DCP2, ATXN1, TBC1D22B, PTTG1IP, MGA, CNOT1, SUV39H2, WDR6, SLC5A3, PAIP2B, HOXD1, HK2, RAB3D, ITPKB, DYRK2, EREG,
UBE2Z, UBE2V1, SNX1, MKRN1, RRM1, FAM168B, TRIM16, IBA57, RNASEH1, AC120057.2, GATA2, TMOD3, CEP57, NT5DC3, TPM3, ZNF710, ACTR8, ASPNAT, FAXDC2, ZNF689, UBE2D3, GNB1, IKBIP, NAV2, LONRF2,
S100A16, Z83844.2, FAF2, PRKAB2, SS18, CERCAM, AMPD2, PTPRT, CUL5, HMGB3, TLE3, DDX17, THEM6, TOM1L2, PKNOX1, RRP1B, VCPIP1, BGN, CADM2, PRELID3B, GATA3, AC009879.3, SDC4, MKNK2, USF2,
YY1, CNTFR, C21orf91, NDC1, PAG1, MMS19, SNTB2, DAG1, GGT7, ATP11B, ZCCHC24, TMEM120A, EPN2, EXOG, ARMC6, BZW1, SULT4A1, RABEP1, SERINC3, GINS2, CBX5, CDS2, AC087721.2, MAPK1, FAM168A,
GNPNAT1, ABHD2, SQSTM1, YWHAB, H3-3B, SARM1, KHDC4, TMSB10, NUP98, TBL2, MACROH2A2, YPEL5, L3MBTL2, PPP4R3A, HIC2, RNF139, IL1R1, ZNF451, CXXC5, IL21R, EHD4, PTPN9, ACADM, KRR1, LYPLAL1,
GSK3B, SMAD3, RAPGEF6, SOD3, NUSAP1, STC2, MED26, DEPP1, MARVELD1, CCDC117, PEAR1, DCAF1, GRWD1, NUCKS1, TMED10, CYB5B, AP1M1, WDR26, HOXA13, TM9SF4, PRP4K, SEMA6D, RPS6KA3, NKX3-1, SLC15A4,
XKR8, SLC6A6, WNT5A, AHI1, PSMD13, SCN3B, NEIL2, CCDC85C, FOXQ1, ELOVL1, CPA4, DHCR7, CELF1, SUN1, UCK1, NMNAT2, SLC25A23, RCC2, AP001931.2, G6PD, DCTN2, GLUL, ZNF714, UBE3C, SNX27,
NSD2, CELSR3, GSTM3, SERPINE1, PTBP3, CCSAP, PLA2G3, RBM26, ASB1, CASP2, EIF5, LMNB2, HNRNPUL1, CLASP1, FIZ1, MAST4, OXSR1, PDXP, RAB1B, AL049839.2, SH3PXD2A, GOLGA4, GARRE1, KIF3A, CAMK2D,
TBC1D13, DMWD, ZFYVE16, SF3A1, TWSG1, AAK1, ALDH1A3, MRPL19, WDR82, PDE2A, USP5, ATP11A, CARD10, TEX261, RELL1, SYP, ZDHHC9, WDR45B, SNAP47, PODXL, TP53, NOVA1, NEBL, EN2, CNOT12,
DEPDC1, COL7A1, FMNL3, TRIM59, CASP7, PLOD3, MAU2, EMC10, PARD6B, KMT5C, NBN, ORAI3, BCL2L11, NDUFS1, WBP2, IKZF2, PCDH1, LRRC10, RNF26, CKAP4, NAB2, PDCL, PTGR3, FHL3, CDT1,
UBE2J2, IGFBP3, NUCLEOLIN, NOLC1, SH3GLB1, CIT, MAPK11, TMEM178B, KCTD5, ASF1B, CCDC127, MED13L, ZBTB4, S100B, LRRC8A, NAP1L1, BMPR2, MED29, KRI1, SMG5, SCRN1, ATP6V1D, CSRP3, DDAH1, CDK1,
IFRD2, UBP1, TSPYL1, TPP1, KBTBD2, ADAMTS9, SFRP1, ZNF618, SMURF1, DCAF10, COX6A1, TRIM14, RUNX3, SBK1, CLASP2, NISCH, NUMBL, EFHD2, EPHA2, IGSF3, TAGLN3, SPOCK1, TNS3, NRSN2, PFKFB4,
TMEM209, GPRIN1, PTPN11, E2F2, RPL28, TBKBP1, CLDN11, STC1, MTCH2, RTN2, ZNF844, ZNF444, USP22, KDM5A, SAR1B, UTP15, DSTYK, NUP43, PHF20, ARHGAP1, ATP6V0A1, KANK2, ERRFI1, AKAP1, MKI67,
POLR3H, KREMEN1, SRRM2, TMEM65, PTP4A2, E2F4, MDM2, TTL, PTPRU, FBXO21, LCLAT1, XTBD1, EHF, ZKSCAN2, TBX3, PEDS1-UBE2V1, MICOS10, MRPS27, PNMA2, TANC2, MCFD2, YOD1, VAV2, ADPRS, TXNIP,
ABL2, PLCL1, CSRNP2, CWF19L1, FGFR3, FUS, MEX3D, CTNND1, ATP6AP1, MRTO4, SFXN5, EIF2S3, UBXN7, DSTN, SBNO1, ARID1A, F2RL1, ZNHIT6, POLR1F, SH3BP4, CDR2L, STAT6, TES, BLCAP, NUAK2,
FAM20B, R3HDM4, SLC7A8, NCS1, KCNC3, TFAM, STRADA, TAB3, TMEM120B, WARS1, TINAGL1, ISL1, PXDN, ZFPL1, COXFA4, TMT1A, EHD2, SLC38A1, DSE, A1BG, NACC1, ANGEL2, ANKRD52, FBLIM1, KAT7,
PSAT1, MEX3C, AFF1, DLGAP4, PLEC, KIF1B, LCMT1, STBD1, NMT1, TENT5A, SP1, PIP5K1C, GAN, SSR3, DPY19L3, SCARA3, CLSTN1, HELZ, TBCC, ABLIM3, PSMB2, MMACHC, FAM53C, TCF3, BTRC,
ZNF770, CEP85, TSPYL5, MRPL35, KLF12, RAI14, PTPN3, EDARADD, UGDH, DPF2, CYRIB, TRAF7, POU4F1, TMEM255B, RPRM, WWC1, PDGFB, CRTC3, CD2AP, SLC43A3, ZBTB37, H2AZ2, GLCE, POLR2E, IRF2BP2,
EP300, BICD2, PALS2, APP, SDCBP, SCOC, LTBP3, COX19, ALB, DFFA, FHIP2A, FAM107B, EIF1AX, HOXA11, TBC1D16, PI4K2A, UBE2I, ZBTB44, B3GALT6, PLAU, KLC1, TNFAIP1, GRB7, STX3, NR3C2,
ZC3H4, KPNA6, ZNF512B, MID1, ATF7, NIPSNAP1, MIB1, GPRIN3, FDFT1, UTP20, NR2C2, DYNLL2, PRR14L, NQO1, MAP3K9, GGCT, SCAMP5, TGFBR2, AREL1, CCNT1, NRBP2, PHF6, THBD, BCAT2, WLS,
TBL1X, MLF2, KCNA7, NIBAN2, SLC35F6, ACTR2, PIAS3, LBH, SOAT1, NTN1, ZMIZ2, ADAMTSL1, MOB3A, FAM53B, AIRIM, TMEM138, MEN1, STX6, CDH1, ARIH1, TEAD1, SH3GL1, VAMP8, BCL9L, KANSL3,
NUP62CL, FBXO46, FADS2, YWHAE, ENC1, ANLN, WASF2, RBM38, ZNF747, ARHGEF15, FOXK1, ETS1, VDAC3, SP6, CTNNA1, CAPN15, MYH10, AGAP1, DIABLO, FPGS, PRUNE1, UBE2G1, TTYH3, ICMT, KDM2A,
B4GALT3, HECTD4, URM1, GPRC5A, SIN3B, PLEKHA1, ONECUT2, JAG1
